autosomal recessive woolly hair 3
Xenopus tropicalis, Alliance of Genome Resources disease annotations

A familial woolly hair syndrome that has material basis in homozygous or compound heterozygous mutation in the KRT24 gene on chromosome 17q21.2.

Identifier: DOID:0111574
Synonyms: ARWH3; WOOLLY HAIR, AUTOSOMAL RECESSIVE 3, WITH HYPOTRICHOSIS
Parent terms: is a hypotrichosis; is a Autosomal Recessive Woolly Hair
Evidence codes: IEA electronic annotation

Associated genes (4):
- krt50 (keratin 50): implicated via orthology, IEA based on KRT25 (Hsa)
- krt54 (keratin 54): implicated via orthology, IEA based on KRT25 (Hsa)
- krt55 (keratin 55): implicated via orthology, IEA based on KRT25 (Hsa)
- LOC116407951 (keratin-3, type I cytoskeletal 51 kDa-like): implicated via orthology, IEA based on KRT25 (Hsa)
